Organism: Drosophila melanogaster
Source: FlyEnrichr library GO Biological Process 2018
Set type: genes annotated to a Gene Ontology biological process

Genes (31):
C1GalTA, Baldspot, bond, CG2604, CG18609, beta4GalNAcTB, CG5167, CG6660, CG31522, alpha4GT1, ghi, Elo68alpha, lace, Torsin, CG33110, CG31523, CG5326, Kdsr, CG9458, CG16904, Elo68beta, sit, Elovl7, beta4GalNAcTA, SMSr,
CG9459, CG17821, eloF, CG31141, CG30008, CG8534

Gene set: membrane lipid biosynthetic process (GO:0046467)
